Organism: Homo sapiens
Source: Rat Genome Database disease ontology annotations
Evidence codes: IEP expression pattern; ISO sequence orthology

Genes annotated directly (2):
- ENO2 (enolase 2): IEP PMID:16044081
- SERPINE1 (serpin family E member 1): ISO PMID:26632604

Further genes annotated to more specific terms (1):
ALPL

Disease: Multiple Trauma
Multiple physical insults or injuries occurring simultaneously.
Identifier: DOID:9000367
Synonyms: Multiple Injuries; Multiple Injury; Multiple Traumas; Multiple Wound; Multiple Wounds; Polytrauma
Parent terms: is a Wounds and Injuries
Child terms with annotated genes: Multiple Fractures (1)
